# 14555994-Table3

Organism: Homo sapiens
Source: Harmonizome dataset GeneSigDB Published Gene Signatures
Set type: PubMedID
Association: gene-PubMedID associations by PubMedID of publication reporting gene signature
Measurement: association by data aggregation

Genes (26):
CA2 CKB CPXM2 EVI5 FNIP2 GABARAPL1 GOT1 HSD11B2 IQCK LDHD LIMS1 MAN1C1 NEDD4L NNT OGDHL PLCG2 PLEKHB2 PLLP PPARGC1A PTGER3 PTPN3 RRAGD SMIM5 TMEM101 TSPAN7
ZDHHC3

Study: PMID:14555994
Link: http://genesigdb.org/genesigdb/signaturedetail.jsp?signatureId=14555994-Table3
